mitotic domain 3
Drosophila melanogaster, FlyBase phenotype annotations (phenotypic class, or the anatomical structure affected)

Unpaired mitotic domain that straddles the dorsal midline near the anterior tip of the embryo.

Identifier: FBbt:00000062
Synonyms: mitotic domain delta14-3
Parent terms: is a mitotic domain; part of stage 8 embryo

Genes whose perturbation gives this phenotype (2):
- dpp (decapentaplegic): dpp<H46> PMID:14534137
- trbl (tribbles): trbl<EP1119> PMID:10850493
